1-phosphatidylinositol 4-kinase activity
Danio rerio, Gene Ontology annotations

Catalysis of the reaction: a 1-phosphatidyl-1D-myo-inositol + ATP = a 1-phosphatidyl-1D-myo-inositol 4-phosphate + ADP + H+.

Identifier: GO:0004430
Synonyms: phosphatidylinositol 4-kinase activity; PI 4-kinase activity; PI4-kinase activity; PI4K; PI4K-alpha activity; PtdIns-4-kinase activity
Parent terms: is a phosphatidylinositol kinase activity
Aspect: molecular function
Evidence codes: IBA biological aspect of ancestor; IEA electronic annotation; ISS sequence or structural similarity

Genes annotated directly (5):
- pi4k2a (phosphatidylinositol 4-kinase type 2 alpha): enables, IEA; ISS; IBA
- pi4k2b (phosphatidylinositol 4-kinase type 2 beta): enables, IEA; ISS; IBA
- pi4kaa (phosphatidylinositol 4-kinase, catalytic, alpha a): enables, IEA; IBA
- pi4kab (phosphatidylinositol 4-kinase, catalytic, alpha b): enables, IEA
- pi4kb (phosphatidylinositol 4-kinase, catalytic, beta): enables, IEA; ISS; IBA
